microRNA set: manganese ion homeostasis (GO:0055071)
Species: Mus musculus
Database: miEAA, GO Annotations indirect mature

microRNAs (18):
- mmu-miR-1187
- mmu-miR-24-3p
- mmu-miR-425-5p
- mmu-miR-466a-5p
- mmu-miR-466d-5p
- mmu-miR-466e-5p
- mmu-miR-466i-5p
- mmu-miR-466k
- mmu-miR-466l-5p
- mmu-miR-466m-3p
- mmu-miR-466n-3p
- mmu-miR-466o-3p
- mmu-miR-466p-5p
- mmu-miR-466q
- mmu-miR-500-3p
- mmu-miR-501-3p
- mmu-miR-758-3p
- mmu-miR-9-5p
